Organism: Homo sapiens
Source: Gene Ontology annotations
Aspect: biological process
Evidence codes: IEA electronic annotation

Genes annotated directly (2):
- OPRK1 (opioid receptor kappa 1): involved in, IEA
- TACR2 (tachykinin receptor 2): involved in, IEA

GO term: negative regulation of luteinizing hormone secretion
Any process that stops, prevents, or reduces the frequency, rate or extent of the regulated release of luteinizing hormone.
Identifier: GO:0033685
Synonyms: down regulation of luteinizing hormone secretion; down-regulation of luteinizing hormone secretion; downregulation of luteinizing hormone secretion
Parent terms: is a negative regulation of gonadotropin secretion; is a regulation of luteinizing hormone secretion
Regulates: negatively regulates luteinizing hormone secretion
